Organism: Rattus norvegicus
Source: Rat Genome Database, Mammalian Phenotype annotations

Genes whose perturbation gives this phenotype (1):
- Lepr (leptin receptor): PMID:10901178

Phenotype: increased renal vascular resistance
greater than the normal force opposing blood flow in the kidney blood vessels
Identifier: MP:0005531
Parent terms: is a abnormal renal vascular resistance
